NRG2 (Homo sapiens): relations recorded in curated interaction databases

NRG2 interacts with BMP2K (IntAct) [PMID 35452674]; DDX39A (BioGRID) [PMID 32393512]; ERBB3 (BioGRID/HPRD) [PMID 9168115, 15358134]; ERBB4 (BioGRID/HPRD) [PMID 9168115, 15358134]; TSC22D2 (BioGRID) [PMID 33961781]; VIRMA (BioGRID) [PMID 29507755].